PMC10037107-JEM 20221755 TableS6.docx-0-IL4-WT-STAT6 Targets In Jurkats STAT6
Homo sapiens, Enrichr library Rummagene transcription factors

Study: PMC10037107
Set type: gene sets mined from supplementary tables of open-access papers
Resource: https://rummagene.com/

Genes (14):
RAB11FIP1, SNTB1, FAM171A1, CISH, TREML2, CASTOR1, IL4R, BCL6, CD244, MAL, RASGRP1, GCSAM, PECAM1, SOCS1
